Cell type: T follicular helper(Tfh) cell, Spleen
Species: Homo sapiens
Database: CellMarker 2.0
Cell Ontology: CL:0002038
Papers: scRNA-seq assessment of the human lung, spleen, and esophagus tissue stability after cold preservation. Genome biology 2020 (PMID 31892341) | Single-cell RNA sequencing reveals the heterogeneity of liver-resident immune cells in human. Cell discovery 2020 (PMID 32351704)
Tissue: Spleen
Condition: normal

Marker genes (7):
- ICOS (inducible T cell costimulator): experiment (PMID 31892341)
- GPR183 (G protein-coupled receptor 183): experiment (PMID 32351704)
- PDCD1 (programmed cell death 1): experiment (PMID 31892341)
- LTB (lymphotoxin beta): experiment (PMID 32351704)
- CXCR5 (C-X-C motif chemokine receptor 5): experiment (PMID 31892341, 32351704)
- MALAT1 (metastasis associated lung adenocarcinoma transcript 1): experiment (PMID 32351704)
- CD40LG (CD40 ligand): experiment (PMID 32351704)
